Organism: Mus musculus
Source: ChIP-Atlas target genes
Method: ChIP-seq peaks within 1 kb of the transcription start site, averaged over public experiments; at most 1,000 genes are listed

Genes ranked by mean peak score (1000):
Prkag3, Lmod3, Snx16, Dguok, Calhm5, Atf3, Sap30bp, Recql5, Ppfia4, Aebp2, Hdac9, Adprhl1, Dusp8, Ascl1, Syt11, Hspa1l, Hspa1a, Rapgef6, Ccar1, Rrp12, Mrpl45, 2310022A10Rik, 9930111J21Rik2, Syncrip, Klf11,
Ppp2r3a, 3425401B19Rik, Creb5, Camk2a, Ms4a6d, Limch1, Mllt3, Cse1l, Hspb1, Zfp46, Otud1, Yipf7, Rcan1, Srpk2, Tmx4, Gabarapl2, H2bc8, H2ac8, Trak2, Vps37c, Serf2, Il23r, Ctps1, Csrp3, Ube4b,
Neurl2, Ctsa, Osgepl1, Tas2r126, Ankrd1, Clca3a1, Ccnl1, Vwa8, Clca3a2, Ankrd40, Yae1d1, Ankrd34a, Zfp617, Smad9, Kdm3a, Dstn, Tmem71, Tmem53, Chchd1, Rps29, Myadml2, Klf6, Cryab, Oxsm, Dennd4b,
Hspb2, Ywhah, Trim47, Map3k20, Napb, Drc8, Nf2, Ldb3, Krt13, Jun, Klf7, Nfkbiz, Sdcbp, Stat2, 9930111J21Rik1, Sde2, Palld, Lmod2, Sfpq, Acot2, Rab15, Pea15a, Muc15, Map3k12, Rraga,
Atp5mc1, Btbd8, Klhl41, Parp10, Clic5, Myo18b, Trim72, Med13, Sptan1, Nckap1, H2bc3, Phf11d, H3c3, Tle4, Dusp6, Dcps, Lpar6, Kpna3, Usp36, Mef2a, Git1, Mov10, Spire1, Stn1, Lmna,
Hdac5, Bag3, Mmaa, Idh2, Ly6c1, Hspb8, Cfl2, Vps41, Cald1, Sec14l1, Rbm27, Mtfr2, Tspan9, Rpl10a, Zc3h11a, Zbed6, Fitm2, Dnajc12, Fli1, Lrrc14b, Pkd2l2, Zfp148, Ets2, Ncdn, AU040320,
Vipas39, Hdac6, Atosb, Dennd2c, Ccser2, Atp2c1, Slc45a4, Cenpa, Usp47, Calm3, Usp18, Cetn3, Cp, Cavin1, Zscan22, Alg1, Styxl2, Trib2, Aqp9, Ly6a, Cxcl10, Cbx5, AI987944, Per2, Uba7,
Crem, St6galnac4, Arfgap1, Psat1, Tcta, Rhoa, Arf2, Slc35b1, 2900026A02Rik, Lmcd1, Dennd2b, Fbxl4, Nr4a1, Ttn, Tas1r1, Asmt, Ccdc68, Bmpr1a, Osbpl9, Dusp3, Prss32, Ptp4a3, Ninj2, B230307C23Rik, Dapp1,
Cabin1, Cdk4, Sap30, Cep120, 2610008E11Rik, Hspa8, Prkag2, Phf20l1, Actr8, Nedd9, Vps25, Pik3ip1, Zfp974, Ppp1r2, Ddx27, Prxl2c, Dnajc27, Nt5c2, Sil1, Plac8l1, Oasl1, Zc3h6, Tbc1d23, Smarcd3, Slc39a13,
Dennd5b, Ciart, Klhl31, Opa3, Ephx4, Myl6b, Stk11ip, Lsm14b, Pop5, Tcap, Med16, Rad18, Cldn34b2, Nr4a2, Tuba1b, Kpna1, Ccl7, Pdcd1, Rbl2, Fhip2a, Mier1, Gck, Slc45a3, Tmem161a, Hoxb3,
Phospho2, Cfap210, Mybphl, Prkcz, Slc3a2, Snai2, Ndufa12, Smc3, Zfp532, Rubcn, Peak1, Rhobtb1, A930033H14Rik, Ddx52, Sec24a, Frg1, Anxa7, Trafd1, Ivns1abp, Poldip3, H4f16, Ufc1, Arl4c, Prrc1, Zwint,
Cfap77, Speg, Acsl4, Rd3, Fyttd1, Ints9, Hmbox1, Ttc1, Uqcrh, Lrrc41, Xpo5, Gtpbp2, Clu, Ifi47, Cds2, Daam1, Zfp516, Krt88, Dixdc1, Spag9, Tnnt3, Mrtfb, Minpp1, Dhrs9, Ckb,
Acap2, Atp1a1, Mical1, Mterf1a, Zfp335, Nudt18, Kcnk10, Prickle1, Lrrc39, Xirp1, Dbt, Hyal1, Fnbp4, Tpm2, Isy1, Tiam2, Slc30a3, Dnajc5g, Dusp16, Prkacb, Myoz2, Depdc1b, Cops7a, Ktn1, Rab11b,
Cdpf1, Krtap4-16, Kctd6, Rhob, Baalc, Mrpl54, Abca6, Rpl41, Gusb, Nckap5, Zbtb10, Rbm18, Mrrf, Mcoln1, Heatr5a, Itprip, Hoxa5, Map1a, Supv3l1, Hand2, Dact3, Slc35f5, Clcn3, Cog6, Cdca7,
Mpp2, H3c11, Lipt1, Klf2, Pop7, Rheb, Fcrlb, Rnase4, Kcnn2, Ang, Fam107b, Ccdc107, Rab3gap2, Micu1, Xpnpep3, St13, Me2, Fignl1, Hmga1b, Hmga1, Eapp, Dmpk, Ubap1, Mylpf, Kdm5c,
Eif4e, Tnks2, Unc45b, BC003965, Tfpt, Prpf31, Paqr7, Hnrnpm, Tmf1, Fbxw2, Gucy2g, Perm1, Smarcb1, Anp32e, Nup93, Ugp2, Ndufs5, Sspn, Tmem144, Gga1, Arrb2, Filip1, Oas1e, Mms22l, Oxnad1,
Dph3, Nudt15, Arhgap11a, Coro6, Arhgap6, Dab2ip, Cldn20, Tbc1d10b, Ndufs7, Ehbp1l1, Mterf1b, Vcam1, Kif3b, Arl4a, Ddx49, Cope, Usp39, Upp1, Arb2a, Rgs3, Zfp697, Eif3d, Selenoh, Tmem117, Snrnp70,
Slc7a6, 1110002E22Rik, Bag6, Nubpl, Kif14, Chn2, Sugp2, Armc6, Lsmem2, Mre11a, Ankrd49, Nfx1, Xrcc1, Tbck, Aimp1, Ddx10, Sorbs1, Pmvk, Ifit3b, Abra, Smim20, Pals1, Hacd4, Dnajc16, Rbks,
Babam2, Arnt, Etfrf1, Dnai7, Ankrd13c, Get4, Rab31, Rmdn1, Zfp266, Pabir1, Atf1, Fra10ac1, Akr1b1, Ttc33, Poll, Dpcd, 9530068E07Rik, Obsl1, Pja2, Bet1, Chrac1, Acsl1, Fbxl2, Nat10, Mbd4,
Ift122, Gadd45gip1, Ostc, Uba6, Lpcat4, Crebzf, Osbpl3, Il13ra2, Rab5if, Gnb4, Nhsl3, Mustn1, Acp1, Snx10, Eif3a, Rps26, 1700011L22Rik, Ubr4, Gje1, Rfc4, Guf1, Hsp90aa1, Ints7, Dtl, Cdk13,
Scaf1, Gm12258, Mrpl4, Rhobtb3, Rras, Gadd45g, Anp32a, Bltp3a, Asprv1, Fam76b, Cwf19l1, Col1a1, Pinlyp, Procr, Zfp433, Gm32687, Ankrd23, Eprs1, Celf4, Myo1d, Dzip3, Cmss1, Os9, Kbtbd3, Aldh2,
Sdf4, B3galt6, Ankrd9, Samd4, Lrrc61, Rnf38, Txnl1, Septin8, Hax1, Rnft1, Pdia3, Catsper2, Plscr1, Zfp770, Anapc15, Med28, Cdk11b, Zfp52, Tnfaip3, Ubc, Xpo6, Ranbp2, Apba3, Skp1, Cox14,
Baz1b, Inha, Lta4h, Rab3gap1, Mrtfa, Psme3, Mrpl22, Mpg, Micall1, Aarsd1, Neurl1a, Dynlt2a2, Dynlt2a3, Tbcb, Polr2i, Nudcd2, Hmmr, Xirp2, Ccdc12, Krtap28-13, Rtf2, Tex14, P2rx5, Retreg1, Iffo2,
Fgf5, Tmem38b, Rab11a, Asph, Osgep, Apex1, Mbd2, Rexo4, Thoc6, Secisbp2, Trmo, Nup85, Pex3, Adat2, Mypop, Aktip, Abcb8, Sirt6, Mapkapk5, Yod1, Pfkfb2, Dnaja2, Rnf20, Ptpro, Garin5a,
Emc10, Prelid3a, Mapre2, Usp2, Gvin1, Gvin2, Frat2, Slc25a12, Trim69, Zswim3, Zfp119a, Acot8, Sbds, Srek1, Ubap2, Tcte3, Dmxl1, Phkg1, AW549877, Rccd1, Mpc1, Ckap4, Urgcp, Zfp655, Zhx2,
Tmem183a, Fbxl14, Rad51c, Ptpn12, Plekha1, Mcrs1, Mlxip, Zfp959, Ppm1j, Ermardl2, Zbtb21, Utp15, Ankra2, Nup133, Etf1, Tti1, Rprd1b, Cactin, Cpped1, Ppil4, Lnx1, Hlcs, Copg1, Dynlt1b, Lsg1,
Btg1b, Stk40, Dhx34, Ocel1, Ercc6, Gltd3, Rhbdd3, Ewsr1, Shc4, Fsd2, Mybpc2, Fhl1, Polq, Pkig, Ppp4r3b, C3ar1, Ermardl1, Zfp455, Cnksr1, Scd2, Hint3, Enpp3, Gpatch8, Oaz1, Zfp692,
Prmt5, Ttf1, Trib1, Smim14, Sphk2, Rpl18, Pomgnt1, Sec24c, Whr1, Dxo, Rictor, Anxa10, Gtpbp10, Sgf29, Rpp14, Htd2, Smim13, Ddx59, Dcun1d1, Trmt10a, Mttp, Sf3b1, Hnrnph1, Ankrd24, Zfp119b,
Ssu72, Per1, Tinf2, Prpf38a, Orc1, Ifit3, Plaa, Zgrf1, Larp7, Tcf3, Eftud2, Dnaaf19, Fpgs, Amotl2, N4bp2l2, Coq10a, Pacsin2, Wdr45b, Tpr, Odr4, Letm1, Bbs5, Pnlip, Timm9, 2700049A03Rik,
Txnl4b, Dhx38, Stard3nl, Nt5c3, Prkrip1, Cdkn2b, Fmc1, Ift56, Tyw1, Arhgdib, Atosa, Ufm1, Sfswap, Itfg2, Dync1i2, Ell, Akap11, Acin1, Klhl18, Kif9, Atf4, Ndufs1, H4c3, Eef1b2, Rbx1,
Nup214, Gja6, Blvrb, Ncbp2, Ncbp2as2, Rad51ap1, Ferry3, Sec62, Pak6, Tnpo3, Phip, Lgals8, Endov, Ndufb3, Hycc2, Mideas, Hspb7, Csnk1g2, Uba2, Atg5, Pole3, 4933430I17Rik, Wdr70, Zfp541, 4930447A16Rik,
Tmem39a, Magohb, Ubb, Rpl9, Lias, Thoc1, Cox20, Taf9, Rad17, Ak6, Gtf3c2, Rpl21, Aasdh, Elp6, Zfp24, Faf1, Med18, Nme1, Zfp518a, Nfe2l1, Dnaaf10, Trp53inp2, Tph1, Pno1, Kmt2a,
Polr2k, H4c1, H3c1, Sdf2l1, Polr3e, Rpgrip1l, Fto, Polr3f, Dzank1, Nudt5, Cdc123, Stard13, Cdkal1, Eif4ebp1, Gorab, Herc2, Pogz, Gtf2f1, Ccdc124, Manbal, Dnajc30, Bud23, Rexo1, Btbd10, Myl12a,
Rbbp5, Pigg, Mfn2, Enpp1, Cyb5r1, Ccdc80, Polr2b, Noa1, Gosr2, Ap1g1, Tbl3, Ing3, Taf7, Rpl37a, Zfp382, Ermard, Cdadc1, Ipo13, Ulk4, Nexn, Sh3kbp1, Zmym6, Nol8, Cenpp, Nr1d2,
Ufsp2, Cfap96, Nolc1, Cdc42ep2, Cops8, Ilf2, Tmem250, Denr, Anapc10, Abce1, Pak1ip1, Inpp4b, Ing4, Nufip2, Got2, Plp1, Akirin1, Hdhd2, Ttll5, Spag7, Nrep, Erg28, Nudcd3, Ube2f, Nme7,
Egf, Blzf1, Tmem109, Dhrs7b, Maco1, Apool, Tnfrsf12a, Gtsf1, Timm22, Phf14, Coxfa4, Nfyc, Coq7, Mbip, C87436, Tomt, Lamtor1, Rhpn2, Ccnt1, Dysf, Myo1c, Itgb6, Cfl1, Alas1, Stau2,
Ccni, 2010109A12Rik, Tbccd1, Dnajb11, Tasp1, Immt, Sart3, Iscu, Gjc2, Thap12, Pan2, Lsm2, Cox18, Cul9, Brca2, Otud6b, Tomm20, Rbfox2, Rps6kb1, Rrp1, Tecr, Htra2, Rars2, Orc3, Abhd11,
Cog3, Polg, Mpzl3, Synpo2l, Pals2, Csgalnact2, Cct5, Atpsckmt, Ptpre, Ptp4a1, Bmpr2, Mff, Ccng2, Ankrd17, Trim28, Bms1, Yeats4, Cenpu, Fdxacb1, Cfap68, Zfp672, Cep250, Sh3bp5l, Gps2, Ascc1,
Anapc16, Dnajb6, Mettl14, Atg4c, Zfp469, Ttc32, Polr3b, Harbi1, Atg13, Yipf3, Polr1c, Abcd2, Zfat, Tpp2, Lrrc57, Haus2, Cyp51, Hjurp, A730008H23Rik, Nol7, Trpc4ap, Zfp511, Tubgcp2, Tob1, Kdm5a,
Zc3h3, Pdcd2l, Nr6a1, Zc3h18, Rpl32, Lsm4, Acbd5, A930018P22Rik, Tubgcp3, Ndufv1, Ndufa10, Lrr1, Pabpn1, Hrg, Nbn, Maml1, Ift46, Gan, Klhl15, Col10a1, Pdap1, Iba57, Daglb, Bud31, Kbtbd2

Factor: Mef2c (myocyte enhancer factor 2C)
